GO term: electron transport chain
Species: Bos taurus
Database: Gene Ontology annotations
Description: A process in which a series of electron carriers operate together to transfer electrons from donors to any of several different terminal electron acceptors.
Identifier: GO:0022900
Parent terms: is a generation of precursor metabolites and energy
Child terms with annotated genes: respiratory electron transport chain (87); P450-containing electron transport chain (2)
Aspect: biological process
Evidence codes: IBA biological aspect of ancestor; IDA direct assay; IEA electronic annotation

Genes annotated directly (4):
- ETFDH (electron transfer flavoprotein dehydrogenase): involved in, IEA; IBA
- FDX1 (ferredoxin 1): involved in, IDA PMID:15110249; IBA
- FDX2 (ferredoxin 2): involved in, IBA
- FDXR (ferredoxin reductase): involved in, IDA PMID:15110249

Genes annotated directly: involved in, IEA (6):
POR NDUFB3 SDHA NDUFS4 COX2 WDR93

Further genes annotated to more specific terms (81):
- A0A3Q1LGX7
- A0A3Q1LKB8
- A0A3Q1M132
- A0A3Q1M1C3
- A0A3Q1M728
- A0A3Q1MQG7
- A0A3Q1MZQ1
- A0AAA9SEY3
- A0ABI0NMN6
- A0ABI0NMX6
- AIFM2 (AIF family member 2)
- COX1 (cytochrome c oxidase subunit I)
- COX3 (cytochrome c oxidase subunit III)
- COX4I1 (cytochrome c oxidase subunit 4I1)
- COX4I2 (cytochrome c oxidase subunit 4I2)
- COX5A (cytochrome c oxidase subunit 5A)
- COX5B (cytochrome c oxidase subunit 5B)
- COX6A1 (cytochrome c oxidase subunit 6A1)
- COX6A2 (cytochrome c oxidase subunit 6A2)
- COX7A1 (cytochrome c oxidase subunit 7A1)
- COX7A2 (cytochrome c oxidase subunit 7A2)
- COX7A2L (cytochrome c oxidase subunit 7A2 like)
- COX7B (cytochrome c oxidase subunit 7B)
- COX7B2 (cytochrome c oxidase subunit 7B2)
- COX7C (cytochrome c oxidase subunit 7C)
- COX8A (cytochrome c oxidase subunit 8A)
- COX8B (cytochrome c oxidase subunit 8B)
- CYC1 (cytochrome c1)
- CYCS (cytochrome c, somatic)
- CYCT (cytochrome c, testis)
- CYTB (cytochrome b)
- LOC101903567 (cytochrome c oxidase subunit 7C, mitochondrial)
- LOC101906743 (cytochrome c oxidase subunit 7C, mitochondrial)
- LOC132343845 (cytochrome c oxidase subunit 7A2, mitochondrial-like)
- LOC132343906 (cytochrome c oxidase subunit 7A2, mitochondrial-like)
- LOC132344161 (cytochrome c oxidase subunit 6C-like)
- LOC132346172 (cytochrome c oxidase subunit 7A2, mitochondrial-like)
- LOC783202 (cytochrome c oxidase subunit 8A, mitochondrial)
- MT-CO1
- MT-CO3
- MT-ND5
- ND2 (NADH dehydrogenase subunit 2)
- ND3 (NADH dehydrogenase subunit 3)
- ND4 (NADH dehydrogenase subunit 4)
- ND4L (NADH dehydrogenase subunit 4L)
- ND5 (NADH dehydrogenase subunit 5)
- ND6 (NADH dehydrogenase subunit 6)
- NDUFA10 (NADH:ubiquinone oxidoreductase subunit A10)
- NDUFA11 (NADH:ubiquinone oxidoreductase subunit A11)
- NDUFA5 (NADH:ubiquinone oxidoreductase subunit A5)
- NDUFA7 (NADH:ubiquinone oxidoreductase subunit A7)
- NDUFA8 (NADH:ubiquinone oxidoreductase subunit A8)
- NDUFAB1 (NADH:ubiquinone oxidoreductase subunit AB1)
- NDUFB2 (NADH:ubiquinone oxidoreductase subunit B2)
- NDUFB6 (NADH:ubiquinone oxidoreductase subunit B6)
- NDUFB8 (NADH:ubiquinone oxidoreductase subunit B8)
- NDUFB9 (NADH:ubiquinone oxidoreductase subunit B9)
- NDUFC2 (NADH:ubiquinone oxidoreductase subunit C2)
- NDUFS1 (NADH:ubiquinone oxidoreductase core subunit S1)
- NDUFS2 (NADH:ubiquinone oxidoreductase core subunit S2)
- NDUFS3 (NADH:ubiquinone oxidoreductase core subunit S3)
- NDUFS6 (NADH:ubiquinone oxidoreductase subunit S6)
- NDUFS7 (NADH:ubiquinone oxidoreductase core subunit S7)
- NDUFS8 (NADH:ubiquinone oxidoreductase core subunit S8)
- NDUFV1 (NADH:ubiquinone oxidoreductase core subunit V1)
- NDUFV2 (NADH:ubiquinone oxidoreductase core subunit V2)
- NDUFV3 (NADH:ubiquinone oxidoreductase subunit V3)
- PM20D1 (peptidase M20 domain containing 1)
- PPARGC1A (PPARG coactivator 1 alpha)
- SDHAF2 (succinate dehydrogenase complex assembly factor 2)
- SDHB (succinate dehydrogenase complex iron sulfur subunit B)
- SDHC (succinate dehydrogenase complex subunit C)
- SDHD (succinate dehydrogenase complex subunit D)
- UQCC3 (ubiquinol-cytochrome c reductase complex assembly factor 3)
- UQCR10 (ubiquinol-cytochrome c reductase, complex III subunit X)
- UQCR11 (ubiquinol-cytochrome c reductase, complex III subunit XI)
- UQCRB (ubiquinol-cytochrome c reductase binding protein)
- UQCRFS1 (ubiquinol-cytochrome c reductase, Rieske iron-sulfur polypeptide 1)
- UQCRH (ubiquinol-cytochrome c reductase hinge protein)
- UQCRQ (ubiquinol-cytochrome c reductase complex III subunit VII)
- VPS54 (VPS54 subunit of GARP complex)
